Organism: Mus musculus
Source: Gene Ontology annotations
Aspect: biological process
Evidence codes: IEA electronic annotation; ISO sequence orthology; ISS sequence or structural similarity

Genes annotated directly (1):
- Eipr1 (EARP complex and GARP complex interacting protein 1): involved in, ISS; IEA; ISO

GO term: positive regulation of retrograde transport, endosome to Golgi
Any process that activates or increases the frequency, rate or extent of retrograde transport, endosome to Golgi.
Identifier: GO:1905281
Synonyms: positive regulation of retrograde (endosome to Golgi) transport; up regulation of retrograde (endosome to Golgi) transport; up regulation of retrograde transport, endosome to Golgi; up-regulation of retrograde (endosome to Golgi) transport; up-regulation of retrograde transport, endosome to Golgi; upregulation of retrograde (endosome to Golgi) transport
Parent terms: is a positive regulation of intracellular transport; is a regulation of retrograde transport, endosome to Golgi
Regulates: positively regulates retrograde transport, endosome to Golgi
